Organism: Mus musculus
Source: miEAA, NPInter mature

microRNAs (3):
- mmu-miR-384-3p
- mmu-miR-147-3p
- mmu-miR-194-5p

microRNA set: NONMMUG034385
